# plantar fasciitis

Organism: Homo sapiens
Source: Harmonizome dataset DISEASES Text-mining Gene-Disease Association Evidence Scores
Set type: disease
Association: gene-disease associations from automated text-mining of biomedical literature
Measurement: association by text-mining

Genes (12):
TRPC4AP CARD9 PCSK7 MED12 HNMT RELB PER3 REL NOS3 FGF1 ITGA2 NPS
